Transcription factor: ZFP14 (ZFP14 zinc finger protein)
Species: Homo sapiens
Database: ChEA3 tissue library, circulatory
Content: genes co-expressed with the factor in samples of this tissue

Co-expressed genes (300):
ZBTB44, BAZ2B, SHPRH, KANSL1L, ZNF347, ZNF445, ZNF506, MTO1, ZNF440, AGO3, ZNF546, ZNF37BP, ARID2, RP11-1023L17.1, PGBD2, N4BP2L2, ZNF33A, C12orf76, HELB, INO80D, ZNF283, POLR1HASP, ZNF708, ZBTB37, GALR1,
CCDC125, PHIP, SCAF11, AKR1B15, UBN2, ZNF37A, ZNF280D, EYS, EFCAB13, ZNF791, CCDC30, TMC2, CYB5R4, KLRD1, RP11-33B1.1, OLA1P3, ZNF83, TRAPPC3L, KIAA0825, ARHGEF6, KLF8, RP11-153M7.3, ZNF562, GPATCH2L, MBD5,
CCDC171, RP11-124L9.2, CCDC7, UNC80, TIGD1, PHC3, TUT4, ERVW-1, MTRFR, ZNF670-ZNF695, CTD-2554C21.2, GOLGA2P5, POU5F2, ZNF431, GADL1, RP11-646I6.3, BLOC1S6, CLK4, DDHD1, USF3, C4orf36, ZNF233, RPAP2, RP11-308D16.2, ZNF43,
SPATA6L, ZNF292, NIBAN3, SMAD2, LINC02898, ATAD2B, ODF2L, CYB5R5, FGF13, SREK1, ANKRD36BP2, STK33, KIAA2012, BRWD1, ZBTB25, APOL4, ZNF224, AP3B2, BPTF, SERPINA10, TTC34, ZNF638, ZNF264, DELEC1, AKAP9,
ACSM2B, ZNF529, PFN1P2, ZNF439, NXNL2, KMT2C, ARID1B, PCDHA4, MAGI2, ZEB2, RPS6KA5, AL023806.1, GABPB2, ZNF154, VNN3P, MED28, RP11-453N18.1, LHFPL5, TEX9, NPAP1, KRABD5, ATRX, AC073333.1, SYNE2, LYST,
HMBOX1, FAM47E, CCDC122, IGFL4, DLEU1, NOPCHAP1, AC008072.1, PTEN, SFT2D2, ELF2, OPHN1, EPPIN, CLN5, BMS1P1, ANKRD20A19P, CDKL5, B4GALNT2, CRLF3, ARHGAP15, ZNF615, ADH4, RASEF, ZNF793, GLB1L3, DMTF1,
ZNF141, PARP15, INTS6, KPNA5, ZC3H11D, SLC27A5, NIPBL, ZNF675, ZNF107, C4BPB, FAM241A, CFLAR, ACSM2A, SSBP2, PUS7L, TEX35, CAPS2, CFAP69, ANKLE1, GPR155, PDE6A, ATP10B, UTS2B, RP11-504P24.3, ZNF383,
CYSLTR1, PCCA, NEDD4, HTN1, ZNF808, REV3L, RFX3, POU2F1, ORC4, POLK, ZNF519, KCNB1, ZNF680, SPEF2, ANKRD10, FTO, WHAMMP3, CEP85L, SNX13, TCEANC2, AC024560.3, ZNF471, NPIPB4, KYNU, KDM7A,
TPH2, ZNF429, LNPEP, SMIM8, HOOK3, AL136097.1, DNAJB14, ZNF518A, CD302, SCART1, B3GAT1, CC2D2B, ACSBG1, MKLN1, RP11-455G16.1, SGK3, ZNF780B, RNPC3, ZNF814, GCSAML, ZNF555, AP002962.1, ASB4, EFCAB5, LRIG2,
WTIP, TMEM45A, DYNAP, PPP5D1P, VPS13C, CCDC144BP, DPY19L2P2, ATXN3, RP11-9J18.1, USP15, SYT15, CTD-2311M21.2, MIPOL1, MGAT4C, TET2, ATF7IP, ZMYM2, ASPA, STK3, GOLGA2P11, ATP9B, CYP46A1, ZNF788P, LRRC37BP1, CEP350,
USP49, ZSCAN30, MBTD1, BRWD3, TASOR, WDPCP, ZNF44, RP11-484L7.2, XRN1, PAPOLG, GPR18, ZNF774, SOS2, ZNF225, MAK, ZNF75D, ABO, REL, CNTLN, ZDHHC15, SLFN12L, NFAT5, HLA-DQA1, ASH1L, CARINH,
SLC35A3, CCDC66, C2orf92, KANSL1, ZNF8, BRD10, PRDM5, ZNF254, GLIPR1L2, EFHC1, ZDHHC17, ZNF780A, LCOR, DDX17, ZNF891, SMAD4, FNTA, HLA-L, SLC60A2, ZNF91, KCNJ13, FBXL4, ZC3H6, IKZF3, NUDT16L2P
